Organism: Homo sapiens
Source: CellMarker 2.0
Tissue: Diencephalon
Condition: normal

Marker genes (2):
- PCP4 (Purkinje cell protein 4): experiment (PMID 31619793)
- RSPO3 (R-spondin 3): experiment (PMID 31619793)

Cell type: Inhibitory neuron, Diencephalon
Cell Ontology: CL:0008029
Papers: Organoid single-cell genomic atlas uncovers human-specific features of brain development. Nature 2019 (PMID 31619793)
